Organism: Caenorhabditis elegans
Source: Alliance of Genome Resources disease annotations
Evidence codes: IEA electronic annotation

Associated genes (36):
- lec-1 (32 kDa beta-galactoside-binding lectin;Galectin): marker via orthology, IEA based on Lgals9l1 (Rno)
- zmp-3 (Matrix metalloproteinase-C): marker via orthology, IEA based on Mmp9 (Rno)
- cest-2.3 (Carboxylesterase type B domain-containing protein): marker via orthology, IEA based on ACHE (Hsa)
- pik-1 (Pelle-like serine/threonine-protein kinase pik-1): implicated via orthology, IEA based on IRAK4 (Hsa)
- ace-2 (Carboxylic ester hydrolase): marker via orthology, IEA based on BCHE (Hsa)
- ace-3 (Carboxylic ester hydrolase): marker via orthology, IEA based on ACHE (Hsa)
- parp-1 (Poly): implicated via orthology, IEA based on PARP1 (Hsa)
- lec-5 (Galectin): marker via orthology, IEA based on Lgals9l1 (Rno)
- srp-6 (Serpin domain-containing protein): implicated via orthology, IEA based on SERPING1 (Hsa)
- ace-4 (Carboxylic ester hydrolase): marker via orthology, IEA based on ACHE (Hsa)
- chil-18 (GH18 domain-containing protein): marker via orthology, IEA based on CHI3L1 (Hsa)
- srp-2 (Serpin domain-containing protein): implicated via orthology, IEA based on SERPING1 (Hsa)
- zmp-2 (Matrix metalloproteinase-B): marker via orthology, IEA based on Mmp9 (Rno)
- lec-4 (Galectin): marker via orthology, IEA based on Lgals9l1 (Rno)
- C53D6.7 (Galectin): marker via orthology, IEA based on Lgals9l1 (Rno)
- adm-4 (Disintegrin and metalloproteinase domain-containing protein 17 homolog): implicated via orthology, IEA based on Adam17 (Rno)
- lec-8 (putative galaptin lec-8): marker via orthology, IEA based on Lgals3 (Rno)
- F46A8.3 (Galectin): marker via orthology, IEA based on Lgals3 (Rno)
- lec-7 (putative galaptin lec-7): marker via orthology, IEA based on Lgals3 (Rno)
- chil-13 (GH18 domain-containing protein): marker via orthology, IEA based on CHI3L1 (Hsa)
- chil-2 (GH18 domain-containing protein): marker via orthology, IEA based on CHI3L1 (Hsa)
- chil-11 (GH18 domain-containing protein): marker via orthology, IEA based on CHI3L1 (Hsa)
- srp-7 (Serpin domain-containing protein): implicated via orthology, IEA based on SERPING1 (Hsa)
- lec-3 (32 kDa beta-galactoside-binding lectin lec-3;Galectin;gaLECtin): marker via orthology, IEA based on Lgals9l1 (Rno)
- chil-24 (GH18 domain-containing protein): marker via orthology, IEA based on CHI3L1 (Hsa)
- F49F1.11 (Galectin): marker via orthology, IEA based on Lgals3 (Rno)
- chil-17 (GH18 domain-containing protein): marker via orthology, IEA based on CHI3L1 (Hsa)
- chil-23 (GH18 domain-containing protein): marker via orthology, IEA based on CHI3L1 (Hsa)
- ace-1 (Acetylcholinesterase 1): marker via orthology, IEA based on ACHE (Hsa), BCHE (Hsa)
- chil-8 (GH18 domain-containing protein): marker via orthology, IEA based on CHI3L1 (Hsa)
- K03B8.6 (uncharacterized protein): marker via orthology, IEA based on Mmp9 (Rno) | implicated via orthology, IEA based on MMP9 (Hsa), Mmp9 (Rno)
- lec-12 (Galectin;Galectin domain-containing protein): marker via orthology, IEA based on Lgals9l1 (Rno)
- chil-15 (GH18 domain-containing protein): marker via orthology, IEA based on CHI3L1 (Hsa)
- zmp-5 (Peptidase metallopeptidase domain-containing protein): implicated via orthology, IEA based on Mmp2 (Rno)
- cht-1 (putative endochitinase): marker via orthology, IEA based on CHI3L1 (Hsa)
- srp-8 (Serpin domain-containing protein): implicated via orthology, IEA based on SERPING1 (Hsa)

Further genes annotated to more specific terms (1):
- zmp-6 (Peptidase metallopeptidase domain-containing protein)

Disease: bacterial meningitis
A meningitis that has material basis in a bacterial infection.
Identifier: DOID:9470
Synonyms: bacterial meningitides
Parent terms: is a Central Nervous System Bacterial Infections; is a meningitis
Child terms with annotated genes: meningococcal meningitis (5)
